Organism: Macaca mulatta
Source: Gene Ontology annotations
Aspect: biological process
Evidence codes: IEA electronic annotation

Genes annotated directly (2):
- NBN (nibrin): involved in, IEA
- XRCC3 (X-ray repair cross complementing 3): involved in, IEA

Further genes annotated to more specific terms (3):
SLX1A ERCC1 SLX4

GO term: telomere maintenance via telomere trimming
A process that contributes to the maintenance of proper telomeric length and structure via the activation of telomere shortening pathways that compensate telomerase-dependent excessive telomere elongation. Telomere attrition is mediated by a mechanism which involves the generation of single-stranded C-rich telomeric DNA, and the formation and removal of double-stranded telomeric circular DNA (T-circles). Telomere trimming is an independent pathway to recombination-mediated telomere elongation and the well-documented gradual telomere attrition that accompanies cellular replication.
Identifier: GO:0090737
Parent terms: is a telomere maintenance
Child terms with annotated genes: t-circle formation (5)
